Set: H3K4me2_H1 (part 1 of 3)
Species: Homo sapiens
Database: Harmonizome dataset Roadmap Epigenomics Histone Modification Site Profiles
Set type: histone modification site profile
Association: gene-histone modification site profile associations by modification of histone near gene in cell or tissue
Measurement: histone DNA-binding by ChIP-seq

Genes (6311):
SCYL3, LRRC1, RGS2, SLC10A4, SPRING1, LOC200726, PCDH17, MNS1, WDR86, CDH9, THAP10, TNFSF12, B4GALT7, TTC32, MAGOHB, HTT, UCMA, LRRC58, THBS4, SNORA40, C11orf16, TMEM44, SWI5, GRIN3A, PDCD1,
IRX3, CMC4, MFAP5, ZKSCAN8, MED7, NDUFAF6, ZNF706, ALKAL1, TAB3, CYTL1, AFG1L, SUGT1P3, IMPA1, PCDH7, PFN4, ZCRB1, CARD8-AS1, FFAR4, CHKB, COPG1, HCN2, SNORD54, ST6GALNAC4, ANPEP, ATP6AP1,
HAR1A, GADL1, NFX1, GGCX, PATJ, ZNF346, DUOXA2, TMC7, MAX, GSE1, IFIT1, VSTM4, ANKEF1, BRCA1, SAMD10, P2RY2, ODF2L, TMC2, PHYHIP, CDK9, MCF2L, UCHL3, FIRRM, SIAH3, CHI3L1,
SLC44A3, C12orf42, BCO2, CH25H, UNC50, SRCAP, ZNF248, CYB5R2, TSPAN11, TCEAL4, HSP90B1, SKA3, SART3, ANAPC13, ATOX1, ZNF174, ZNF563, HAGH, LOC100506023, GAS2L1, SMUG1, MUS81, HERC1, SYDE1, TNFRSF6B,
PARG, STX2, COPE, SEC22C, C6orf120, EFHC2, ERGIC2, DKK4, TPPP, DYDC1, MELTF, KMT5B, NTAQ1, KIF16B, FGFBP1, EIF2A, LOC100272217, TMPPE, CHERP, RASGRF1, SLC2A14, ZNF487, MERTK, DAGLA, IGSF9,
ICAM1, ORC1, TXNDC12, WIPF3, PRKAG1, GRPEL2, RBM12B-AS1, PPP2R5B, FAM47E-STBD1, NUDT6, COG8, ANO1, DCTN3, CDK2, NTAN1, PIGA, RNASEL, CHPT1, ZNF396, LOC389247, ZNF460, STARD3, EIF2B1, CRYL1, THSD1,
RNPC3, VAMP1, C5orf63, EARS2, FDXACB1, GDPD5, MIR425, SPEG, MPP1, ZFYVE1, PSMA8, HGS, TCF15, ACBD4, REEP6, C11orf91, AMIGO1, MIR4323, ALX4, SNX14, ZNF823, ARID4B, LRRC34, PXYLP1, ANGPT4,
KCNQ1, GID4, ARMCX1, CYP27A1, BTC, C5orf52, ITPR1, IQSEC1, C1orf50, ACSL1, KCNK12, SWT1, TCL1B, RABEP2, ZNF800, GORAB, LINC00469, RCOR1, FGF14-IT1, TTLL9, COX4I2, SLC37A2, KLHL32, ENDOV, EXOC1,
AURKA, ATG4C, DIRAS1, BRINP3, ESR2, ACACA, DHX57, BCAS3, TLCD3B, JOSD2, KIF19, TTC3, C5orf34, INSYN2A, AVEN, THUMPD3, ESRRG, SNORD101, ZDHHC6, SMIM26, ATF2, ABHD12B, CPTP, HES1, MTMR2,
CYB561A3, DNAL1, DOLPP1, FAM177B, ACTC1, DYNLT5, BACH2, TMPRSS2, BTBD9, GLB1L, PLEKHA1, CEP55, DOCK6, STARD10, RASGRP1, SANBR, LOC284798, FKBP8, C18orf54, PALMD, TUBA4A, ITGA1, POLDIP2, IGFBP1, SDK2,
UNC79, DCDC1, SNORD44, ARHGEF7, AGO2, CCDC170, SHFL, CARS1, C12orf60, TPTE2P1, ZNF703, ARFGEF3, C6orf52, FANCB, MMP25, PIGU, LOC643542, MOCS2, BPGM, PPCDC, FBLN2, KIAA1549, ACP6, DOK6, RAP1B,
GTPBP10, LGI4, TMEM138, MYOCD, KLHL41, APLN, LOC643923, PPP2R3C, ESF1, SUSD4, ZDHHC8, PPFIBP2, PTGER3, ST7-OT4, TINAGL1, LAMTOR3, BUD31, CSTF2, CRHR2, LRRC73, TAF6L, TRPT1, SSPN, ADAM28, MIXL1,
C1orf220, COMMD9, MRPL18, DDX19A, PIH1D2, NCBP2, APOBEC3C, LMAN2L, VPS16, NAA60, CD177, KIF21B, RPUSD4, NARS2, CDNF, MAB21L2, NCAPH, LMLN, ZBED11, CDCA5, RNU4ATAC, C14orf39, FAIM, VPS35, PRSS48,
MMP19, ZNF619, CA2, TTC12, ANO10, ETFRF1, FRS2, SYVN1, SPAST, SAP30, TTLL7, UBE4B, ZNF653, SNRPD1, BCDIN3D, CHMP1A, ZNF613, SP2, VPS41, CIMIP1, OXNAD1, ATP8B3, NDUFA13, ACADSB, RIPPLY3,
ASCC2, UBE2J1, ZNF664, CRAT, DDX56, CAMK2B, EPHX3, CMPK2, ZNF571, HEMK1, TTC21A, KCNS1, NPPC, ST3GAL4, KRT7, CBX3P2, SRSF6, GTF2H2C_2, UQCRQ, OAF, DPY19L4, TMCO6, SBK2, ARMC9, PRORP,
GPR139, NHLRC4, REM2, CES1P1, CFAP43, NDRG2, TBX21, IGFBP3, TIMELESS, ARPIN-AP3S2, PPFIA3, DHRS13, B4GALT6, ABO, NDUFAF2, ZNF594, FOXL2NB, YBX3P1, NEK4, ANKRD18DP, NDNF, MOB1B, SDK1, GABPB2, MMUT,
IKZF4, SCGN, TSGA10, STRADB, SDF4, DIS3L2, RALGAPB, OTOP2, RPRD1B, TEKT3, CHCHD7, KRABD4, MYH7B, UBE2D4, WFIKKN1, STK33, DCAF7, STRADA, UGT3A2, C2orf68, LOC441242, STRN4, BMS1, TMEM143, CASP8AP2,
OXA1L, SELENBP1, H2AZ2, ATP5ME, FBRSL1, ADAMTSL1, SLC35E1, ZNF880, KIF11, MSTO2P, TADA3, PLA2G4C, GSTM4, BSN, CCND1, STEAP4, ZNF468, THBS1, VMO1, PHF21A, TMEM87B, CPVL, LRRC52, ANO9, KLHL36,
ARPC3, TMEM243, ARC, F11, USP1, FRRS1L, MTF1, NDRG3, OTULINL, COL4A5, POMT1, CREG1, GFUS, TMEM186, TOPBP1, CTAGE7P, PDCD7, IFI6, COX15, NUP133, XKR4, STXBP3, ZNF781, TDP1, CFAP58,
ZNF222, C11orf86, DOCK2, ZNF362, FAM156A, SLMAP, RASSF8, ARL2BP, EIF2D, POU6F1, ACTB, NUMBL, SUSD3, HSPA9, OPRD1, YTHDF3, SMAD1, MRPL55, PIGH, SERPINB8, UBE4A, SH3RF3, GAB1, ERCC6L, PLAGL1,
KCTD7, SRP14, RHOBTB1, PRR35, ZNF804A, C1orf174, CCBE1, SNX19, COL5A1, ZFYVE9, PKN1, RNASET2, CELSR2, SDHAF2, EXPH5, MIR1184-1, SMIM43, TOMM70, TEKT1, ILDR1, CTSH, KIAA1755, NSUN3, ZNF333, HMBS,
CAP1, NME5, SEPTIN7P2, CRTC3, FBXO47, ZBBX, VPS4B, ALAS1, MBTPS2, NOL10, PPME1, ENTPD5, SYNJ1, NKX2-8, ADCK1, SLC29A4, VTRNA1-3, RTN4IP1, CFAP46, TMEM108, QPCTL, PCDHA7, LINC00652, RASSF5, MIR423,
OR7E5P, SMCHD1, TFR2, SMIM20, MAGI2-AS3, NMUR2, ACSL4, CGB2, TBXA2R, EDC3, FTL, COMMD4, PLPPR1, OGFOD1, FGGY, SMYD2, SLC40A1, ZNF454, DKFZP434A062, SELENOS, DPH2, CABP7, HSD17B11, NICN1, CES3,
ELFN2, SIRPA, CDC42SE2, PNMA3, TCTN1, DPCD, OCIAD2, PPP3CA, MIR4454, MIR4530, DDX5, RDX, PTPRE, ACTN2, JAK2, LIMD2, GOLGB1, BBOF1, MFSD6, RPS16, PNO1, RYK, LRRC36, MPHOSPH10, ACAT1,
MIR4482, MOXD1, WIF1, H2AC20, SESTD1, RUNDC3B, ROPN1L, ZNF564, TMEM45A, DCBLD1, PDP1, ZNF749, SLC17A5, CHKB-CPT1B, ARL2-SNX15, KIAA1143, FUT2BP, TP53INP1, ZNF367, SGCE, DRC2, ZNF816, SLC9A8, SAR1B, UBE2D3,
HAUS5, UBE2G2, CASP9, AP5Z1, APBB3, DPH5, INSRR, NSFL1C, DUSP18, AKR7A2, SPTLC1, MT1X, GBGT1, DUSP29, SAMTOR, ARHGDIB, FXYD7, COL8A2, NXPH2, TCEA3, FKBP15, CECR3, TPK1, USP53, ZNF543,
XRN1, STAR, NAPRT, MBTPS1, SYPL2, PACRGL, RIMS4, ACTR10, EPM2A, UNC80, ANXA4, NINL, KMT5A, MT1IP, STXBP5L, MDS2, CDH10, MXRA5, ZDHHC23, ADAM9, HCG11, TM6SF1, TDRKH, POLA1, PRPF3,
TRIM44, ASL, PTGIS, LOC730102, ZNF252P-AS1, ZNF32, MATN3, C9orf50, THAP12, TMEM61, U2SURP, PXDNL, FOXQ1, DNM1P46, LRRC8A, CACNB4, CIDECP1, EXTL1, TPD52L2, MMEL1, ADAMTS3, OSBPL3, ZNF169, CAMK4, LAMTOR5,
POLR2J, NBEAL1, DENND10, CMTM6, SNX13, KCNT1, FAM20C, ST8SIA5, FBXL3, GNAZ, HACL1, ZBED6, SYK, CHRNB4, PARD6A, DRD2, ALDH5A1, PRICKLE1, SON, CALHM2, IRX6, SYBU, DLD, CLCN4, MANBA,
GLRX, ZNF530, CUTA, LOC283922, ZNF670, LY75-CD302, USP34, FBLL1, TGFBRAP1, DTX3, GPR107, SPATA32, FADS6, GCC2, SLX4, CABIN1, CPEB3, ATP8B2, PURG, RNFT2, PTCH2, IFT22, ARIH2OS, ARL16, BATF3,
ENTPD3, TMEM117, SLCO1C1, EBI3, ATP5MC2, AMIGO2, TMEM176A, CEP85L, RNF217-AS1, H3C8, MORC2, PCDHB9, GOLGA5, LOC284023, MAK16, DMAP1, SYCN, GAS5, PRKDC, PCDHGB1, TTTY15, ZNF669, TRPM3, LOC100507564, CHST4,
SLC25A46, CCNF, MARCHF4, DMXL2, SMOC2, RET, SNX17, NIBAN2, BLOC1S5-TXNDC5, MIR760, HTRA4, ERAL1, PLCB1, PCSK7, RBP7, DXO, EMILIN2, ZNF488, HEXA, RELL2, RTTN, ZNF133, RNF167, TAF10, SNRPB2,
PDZD9, SLC35E2A, DCAF12L1, PWWP3B, RAB37, DIS3L, THAP7, FAN1, MCM10, RTL4, EFHB, GPSM1, MMGT1, LRWD1, CXCL3, NCR1, DHRS1, INO80E, NME4, MITF, B3GALT6, TRPC7, XPO5, EXOSC5, ZNF215,
MIR3150A, UBXN2A, AMOT, LGALS3, GTF2H2C, PCIF1, FAM76A, RCSD1, LINC00115, HECTD1, NRBP2, PSMG1, WFDC5, ZNF584, LOC643387, MIR519D, MSL3B, CSGALNACT2, RSPH10B, TPRG1L, ZBTB49, DPP4, CCS, KCNA1, CFAP251,
ANKIB1, NARS1, LOC644145, TIPRL, APEX2, PRPF40B, DPY19L2P2, ZBTB48, LY6K, CRELD2, COG7, IGSF22, PIEZO2, CBLC, HIP1R, TRPM7, TST, ALKBH4, F3, ZNF621, RIBC2, MPST, CACNG6, H2BC9, TTLL10,
PRICKLE2, SNORD59A, SUMO1, TRAF2, ARPIN, MAP3K13, ZFR, MTA3, SPAG16, ATP10D, RCE1, TSPAN9, GART, ATP10A, CERS4, SNORD38A, SHISAL2A, CEP57, RITA1, SLC4A11, AHNAK2, DRC3, WBP11, SEC61A2, URGCP,
MCOLN3, TSC2, CCNDBP1, MRPS16, LRRC40, EME1, FAM111B, SMARCC2, CTU2, SOBP, GALNT5, DOK1, SCYL2, CYP7B1, SUGT1P1, SNORA21, PCDH15, PCGF5, MBTD1, TMEFF2, NT5C3B, NECAP1, WDR11, MDP1, TTF2,
MSH3, RHOD, VWA5B2, RHBDD1, PPFIA1, ZCCHC7, OAS3, UBLCP1, CALCOCO2, WDHD1, CBX7, NEK2, EFNA4, JRK, IRF2, RRN3P3, VDR, GDPD2, ALG6, CRACDL, BCAN, SLC25A13, SLC30A6, UBAC1, MIR152,
GDAP1L1, PRMT7, LPIN2, MIEF1, CEP170B, CENPK, GAS2L3, OPRK1, PTCD1, ADRB2, ALKBH6, ACAP1, FBXO8, ATP6V1B1, HIKESHI, DTX4, SFR1, STAG3L2, SLFN13, PPP4R1L, NMT1, DGKE, ACAD10, GALNS, ENO4,
SAP30BP, CDH11, TSPAN19, CNTN5, MT1JP, ZNF260, FUCA1, SORCS1, H6PD, VWA8, EDEM3, KLHL20, ITGB1BP1, GBE1, GPD1L, ASTE1, SH3GL3, OTULIN, MARCHF10, TRMT5, BBS12, HIVEP3, ZDHHC16, SLC66A1LP, CEP41,
PTPA, CAPN10, DUSP1, PRSS27, BTBD19, ZNF132, APLP2, PLLP, PROZ, IL27RA, FAM217B, PDE6B, NUDT9, PELI2, LINC00485, WBP1L, CNTN1, SLC25A43, AMDHD2, COMMD2, SIRT3, CFDP1, ZNF883, CIBAR1, INTS5,
TTLL5, FAHD1, TXLNGY, ZNF436, WDR45, AMZ2, RNF135, FPGT, TRAF3IP2-AS1, C16orf46, CTNS, PDSS2, ZKSCAN2, KY, MIR636, ZNF71, ZNF717, LOC646626, SPC25, AIP, SAXO6, MDH2, COX17, AKR7L, ATP5F1C,
C19orf81, YIPF3, HACD2, SCNN1B, SLC35B1, FZD9, CA4, C15orf40, ZNF829, LRRC45, SLC25A5, CRYZ, LOC100507250, DCLRE1B, NDUFB3, KCTD14, USP10, NUBP1, GARRE1, ZNF334, DOCK7, MIR149, BRSK2, PHF1, NUP188,
TRAK2, DOT1L, SMAD4, ADAM30, APOM, KCNC4, MAGOH, TMPRSS13, LNPEP, NDUFB9, CEP89, TBCK, THG1L, ANO5, NDUFA9, TMEM38A, GPR78, COMMD8, MFAP3, MVB12B, NPPB, SPECC1, RBM11, TMEM179B, SLC25A18,
TSLIG2, CPSF3, TOM1L2, MIR1184-3, BRIX1, ABHD6, LINC00336, CLVS2, LMAN1, HAPLN2, SLCO4A1, TVP23A, FAM86C1P, ATG2A, POU3F2, GPHA2, MZT2B, EXOSC10, MARCHF11, FDXR, CFAP36, PRRX2, HSD11B1L, HTR3A, VRK2,
ARHGEF18, WDR4, ANKRD49, DOCK9, ABR, NEK9, CHST13, MRPS17, EIF6, SUPT3H, POLQ, CRIP2, IPMK, CCDC149, STUB1, C5orf15, ARMC6, ARHGAP36, ARID4A, QARS, RPL7A, MIPOL1, PTGFRN, SRGAP1, STK17A,
TMEM229B, KXD1, KCNJ4, SRGAP2B, COPG2, SOCS4, C2orf42, DAP, TNFSF15, PRDM10-DT, MPC2, TRAPPC10, CIAPIN1, PDSS1, ZNF500, APEH, KIFC3, PTPRN2, RBM18, HS3ST3A1, MPZL2, TMEM116, NABP1, ARHGAP26, MIR1184-2,
TMEM120B, PSMA5, CIBAR1-DT, CHCHD10, ARHGAP24, BICDL1, MINAR1, DENR, PTPN23, WDSUB1, CEMIP, METTL16, WASHC2A, PKN2, ABHD14A-ACY1, GRN, MNMIP1, LIAT1, LOC100129361, CPNE9, THYN1, FHOD1, SS18L1, AMDHD1, AIFM3,
MAP1LC3C, MAP3K11, RMND5B, ZW10, MT1A, RAB27A, LINC01558, KCNB2, NUDT16L1, EML1, COPZ2, VAMP4, TMED1, COPB1, ANKS1B, C3orf80, TRIR, ANKZF1, ADAM17, DNAH12, TIMP1, HIGD2B, SLC6A20, GABBR2, OPHN1,
SETX, CORO1B, ZNF331, FERD3L, PTPDC1, CFAP92, BICC1, MLYCD, CCDC97, GCNT2, DNAI3, TBCCD1, PCOTH, IFT70A, OVCA2, ABRAXAS1, TAF5L, SLC35H1, TMEM114, HARS2, FMN1, FBXO25, TFPI2, FAM168B, MYBL1,
SLC6A11, CS, DNAH6, BET1, PSPH, DENND6B, SLC25A10, CCDC28B, ZNF266, DAAM2, CAMK1D, BCHE, ATF1, TNC, ANKRD28, SPATA24, GALT, TDRD7, SLC9A7, PLBD1, MAB21L1, FAM114A2, NUDT19, CFAP73, MIR155HG,
ZNF830, KCNIP4, SLC5A7, SLC7A4, AGBL4, PAQR5, GPR19, KIF4A, UBL4A, UNC13D, FBXO33, CASC2, PLPPR4, MRPL27, FNTA, NDUFA2, BBS4, FAM89A, ZNF446, C2CD3, ZNF566, TMEM63C, ZFP64, TTPA, MYO1D,
ABCE1, EIF3I, ZNF420, GSTM2, LOC100294362, SEC23A, HEBP2, ATAD3B, ABCG2, PRKCQ, SNORA14B, FBLN5, RFC2, MIR4664, ITFG2, TBL1XR1, SGO1, BTN2A2, GJC3, PGAP4, MIR200C, TRMO, CORO2A, DENND10P1, TRIAP1,
METAP1D, MRPL45, HYCC2, DERA, PELP1, APPL1, FHOD3, FNDC1, SFRP2, USE1, TCEANC, IQSEC3, CCDC122, TRIM17, THAP2, TMED3, NUF2, THAP1, SKAP2, SLC35A1, SV2B, SLC26A6, GPD1, POGK, WDR55,
CDKN2B, NKX2-1, MAP3K5, DEAF1, FCF1, SIAH1, RAB3A, DCHS2, MRPL21, PMS2P4, SEPTIN9, TMEM94, POLR3K, ITLN2, SDF2L1, BBS2, TIMM8B, ZNF302, FIGNL1, PLAT, GDF10, ZNF623, ELOF1, JAK3, ACTA2,
SCMH1, ZNF793, ARSA, NAA35, RNF169, MACF1, VPS54, FBXW9, TWNK, CLDN7, MEA1, PELI3, SAR1A, PAQR6, URB1-DT, LIN28B, AFTPH, RADX, KPNA6, ZNF431, ZZZ3, TEX22, TLE5, SERHL, RCAN1,
SLC47A1, TADA2B, MGA, PFKL, NACAD, ATP13A4, GSS, CGGBP1, ZNF677, SH3PXD2A, ABCC3, DACH1, PPIL1, RUFY2, TF, ARV1, MT3, COCH, TMEM106C, DHODH, FNIP1, BRINP2, ERP44, BYSL, FECH,
ACKR3, CRIPT, KCNQ4, MCF2L-AS1, DAD1, RPS13, WTIP, NUP88, CHLSN, MASTL, SMPD3, YIPF6, GLRX5, RBL1, PIAS3, PCDHGA11, LIG4, CPPED1, MBNL3, SLC12A2, SUSD6, PATL1, CCDC159, PPP1R42, LOC100505715,
MIR2861, CYP4V2, PACSIN1, GPATCH11, PPIB, HCN1, TMEM43, HES6, ZNF611, SPAG5-AS1, SAMM50, DRD1, OXTR, MIR3193, CUZD1, MISO1, TRAPPC12, MIR4658, PLEKHA3, CIT, ZFP69B, PRKRIP1, ABCC8, SAMD12, CIB1,
TIGD6, TRMT10B, HSPB2-C11orf52, C14orf93, SBSPON, FRG1, TMEM139, IDUA, GFM2, TP53TG1, ZNF324B, CRPPA, SHLD1, AARD, LOC100289361, ATP8B1, IKZF3, CPLANE1, CTSO, LINC00235, RAD52, RPA1, AXL, MIB2, FIS1,
RALYL, PSIP1, LGI3, SLFN5, SLC4A4, FBXW2, ZNF135, STYXL1, ACAD11, GABPA, IDS, CXCR4, ARHGEF17, BOP1, RAB35, NADK2, VGLL3, ALS2CL, PANX2, NFKBIL1, DZANK1, HFM1, ZNF155, IQCC, DNAAF5,
GPR153, DCP1B, ELOVL3, RSPH1, MIR34C, ZNF555, SF3A1, MPLKIP, SH3KBP1, USP27X, CCDC185, INA, ALG10B, PIGV, TPM2, PRIMPOL, HARBI1, RABGAP1L, ISCA2, PIGF, NKIRAS2, SERTM1, SRPK2, PDX1, MTMR1,
PDHB, FLRT3, KANK1, MRTFB, NCOA7, KRT18, LRP3, CNOT6L, NLRP14, AK9, RB1, LAP3, LOC730101, AZI2, FAM86B2, IKBIP, SLIT3, ZNF721, ZNF20, MGC2889, NUDT1, HAUS2, PCDHB14, LIPT1, FGF10,
ANKRD18B, NAT10, RNF224, SLC7A10, ZNF672, HDGFL3, RINT1, LRCH3, MED19, ZNF79, KLHDC10, EXOSC4, IWS1, ANKK1, TFAM, SKIC8, AP3S1, ATP5MC1, MINDY4, ACAN, MRS2, ADA, LLPH, PMF1-BGLAP, NIT2,
LINC02913, CABYR, TMEM8B, NID2, CYB5R3, JMJD7, MFN2, PPP1R13B, NPY5R, MVD, CYP2U1, BAHD1, SURF1, RILPL1, ZC3H18, TRIM23, OXSM, EEF1B2, FGFR4, OXLD1, SNX15, ZNF397, MGAT5B, APOBEC3G, IFTAP,
LOC100133091, ZNF506, RNF170, NLRX1, OCA2, PMF1, CMC1, ZNF875, ASH1L, LSM11, PPP1R14B, UPK3B, ATP1A1-AS1, FGF22, PRKAA1, CCDC62, DTYMK, TXN2, ELAPOR2, SUPV3L1, NEBL, ZNF471, TXNDC16, RBAK, DNAI4,
TTPAL, SLC6A2, PSMD9, RBSN, LOC100289561, ABCD1, DNAJC19, CXCL2, HNMT, ZNF175, RBP4, MICOS10, SLC75A1, WNT3A, AHCTF1, ZNF284, RGS10, PLEKHM1P1, SYCP1, MIR144, CPLX3, ERI2, SCPEP1, POGLUT3, SEZ6L2,
RPL36, GRIA3, MAP3K14, ODC1, CYP2J2, RBM38, L2HGDH, RHOBTB3, RAPGEF4, RIOK2, ATRN, ABL2, TEKT2, HACD1, INTS11, DRG1, RFX1, PDHA1, PC, ACTL6B, DPAGT1, TRIM38, TRAP1, TTC41P, RAD51C,
PILRB, SLC12A9, WBP2, RGS7, ZNF189, SPIB, GOT1, CTXN2, COPB2, SFT2D2, ARHGAP32, MIR7-3HG, ZNF599, C16orf82, KLHL8, DOCK8, GSC2, ZNF630, SEL1L3, TMED4, CD99L2, NIPAL2, PIGB, ALG8, TAX1BP3,
IRX2, MAN2B2, WDR5B, CYRIB, PTRHD1, STAM, MRNIP, ADAMTS19, DHRS4, ADSS1, ATP5MK, ZBTB8B, STAT6, LGALS8-AS1, SLC26A11, LARS2, MSTO1, ORC3, SCN1B, DDIT4L, ATOSB, LINC00574, ZNF763, CARMIL3, DEUP1,
HIBADH, AK1, MEF2D, PORCN, EFTUD2, ANKRD37, DLL3, SREK1IP1, FGF11, PHF7, MATN2, ALG11, LAMA3, LRP10, LTF, VMA12, SAXO2, ITGA11, PTPN18, RTRAF, MIR25, TSN, ALDH4A1, HERC6, SLC16A8,
RPL7L1, TANGO2, SYNC, RNF180, ZSCAN25, CAMK2G, ZBTB2, MGC72080, ZNF416, MIR484, CHM, LOC100130950, CWC25, GSTK1, SOX18, PSMC3IP, LIN52, DGCR6L, EIF3L, MYNN, RFX3, SLFN11, RAET1K, RSPO1, ACER3,
SRSF12, ARPC4-TTLL3, MIR3184, PIBF1, ZPBP, PRSS30P, ACTN3, ATP6V1C2, HHIPL1, FRMPD4, B3GLCT, ANXA7, ABCA5, CPNE8, MRPL15, CYB5B, MTMR4, ALDH1A2, KHNYN, SEC23IP, NXNL2, CDH17, UBN1, PGM2, STON1,
RNF214, MED8, FOSL2, SHD, SDR16C5, SNORD50B, NT5C1A, DBX2, ATP5PB, CNTNAP2, MRPL24, MTARC1, TRPV2, WNT8A, ATG4B, PMS2, POLB, CDC42BPB, ZNF221, LRRC8C, MTSS2, CCT6A2P, TEC, SMIM8, TMC5,
ZNF197, CBFA2T2, MATK, NKX6-2, C9orf163, CISD2, SLC10A3, LOC729506, GEMIN7, CABCOCO1, HEATR1, FAM110A, FGFR1OP2, KLC1, ARRDC2, ATP8A2, FLT3, SLC2A6, VPS8, MCMDC2, OSMR, TNFRSF19, COBLL1, IRF1, TTC29,
NOP9, GPR27, WDR77, HNRNPH2, BBLN, EMB, ENTPD2, DHRS4L2, GLB1, NEB, GLYCTK, CWC15, NME1-NME2, KIAA1217, SETD6, NRIP3, SH3BGR, CDC42EP5, NICOL1, SLC30A2, MIR34B, FRG1BP, DPY19L3, FAM81A, BNIP2,
C1S, MYZAP, DOK7, TRABD2A, TMEM234, RBAK-RBAKDN, ERICH3, MANSC1, CAND2, NATD1, ZSCAN32, DDX23, SETBP1, ESRRA, NEUROD4, ADAMTS18, CLC, FAM171B, ADAM23, SFTA3, ITPRIPL2, TMEM42, COX5B, KLHL34, GET1,
LOC81691, ABHD3, OXCT2, RPL4, VEZF1, PHF20L1, CCDC57, AZGP1P1, EIF5A2, SHC3, CRACR2A, ADAP1, VDAC3, COL14A1, LCLAT1, WNT4, CEP162, DAGLB, PPWD1, CLMP, ASCL1, PTCD2, CPNE2, AP1S3, ZDHHC24,
MSX2P1, LYSMD1, GPR26, CASK, C1RL, PHPT1, TMEM18, WFIKKN2, SLC26A5, CRMA, FITM2, SPACA9, IQCH, IFT88, LOC728752, RICTOR, PGAP1, PPP1CA, FPGT-TNNI3K, MAP3K10, PRDM1, RAMP3, COQ3, PAM, APIP,
AOX1, NDUFAF5, CDKN2AIP, XXYLT1, ULK3, TMEM198B, RGN, ST7L, ARFGEF2, ARID5B, MSANTD3, CHRDL2, SOD3, TYMS, AAGAB, CA8, KCNQ5, ADPRM, DET1, ATP11C, ZNF382, NRF1, RIC3, FCSK, SNHG10,
CCPG1, TCP11L2, DHX35, GCOM1, WDR53, CHMP2B, AFF4, BCKDHB, MAP2K7, NIT1, GPR176, PSENEN, ARHGEF40, TMX2-CTNND1, ARFGAP1, STK32B, SMG9, ZNF480, WDR3, ULK4, SNAI1, TNR, PALM2AKAP2, PRMT2IP, PLA2R1,
METTL25, TUBBP5, SUCLA2, LINC00471, STX4, ZNF700, TRNAU1AP, NOL8, ZNF324, RPP40, TMEM168, HYDIN, NPHP1, SLC25A5-AS1, DTX3L, GABARAPL2, SYTL4, CREM, INTS4P1, STK32A, RABGGTA, GLIPR1L2, ANKRD36, MYO9B, SVBP,
EPHB3, SRD5A3, MEAF6, PHF11, DNAJC27, MIR4726, METTL9, FUBP3, DPYSL4, WDR13, ABHD10, MPV17L2, EXOSC1, ACP1, ZNF233, GALNT17, TMSB15B, RAPGEF2, NCAPD2, MARCHF5, EDN1, PIK3R1, CFAP119, CLN5, VPS13C,
RAB38, CFAP70, EEF1AKMT2, LOC100507462, ZNF671, MDGA1, PDK4, SLC15A1, MXD1, NPM2, ZNF433, NDUFA1, MIR371B, RENBP, GAS1, UBL5, MMAA, ZNF140, ZNF143, NDUFV3, SLC25A51, SERPINE2, SNAI2, RNF25, GLOD5,
SACK1B, RNF213, ZNF263, LINC02716, CISH, PEX19, ALDH1A3, MTFR1L, HNRNPUL2, IARS1, ZNF354B, KCNS2, MEX3B, RAC2, RAB4B, NECAP2, SNRPD3, QRFPR, TOMM22, AKR7A3, RRP7BP, CRELD1, HSPA14, USP42, IMPA2
